Organism: Rattus norvegicus
Source: Gene Ontology annotations
Aspect: biological process
Evidence codes: IBA biological aspect of ancestor; IDA direct assay; IEA electronic annotation; ISO sequence orthology; ISS sequence or structural similarity

Genes annotated directly (10):
- Ctbs (chitobiase): involved in, IDA PMID:2751306; IBA
- Neu2 (neuraminidase 2): involved in, ISS; IBA; ISO
- Neu3 (neuraminidase 3): involved in, IBA; ISO
- Gm2a (ganglioside GM2 activator): acts upstream of or within, ISO
- Hexb (hexosaminidase subunit beta): acts upstream of or within, ISO
- Man2b2 (mannosidase, alpha, class 2B, member 2): involved in, IEA; ISO
- Gba3 (glucosylceramidase beta 3): involved in, ISO
- Neu1 (neuraminidase 1): involved in, ISS; IBA; ISO
- Man2c1 (mannosidase, alpha, class 2C, member 1): involved in, IBA
- Neu4 (neuraminidase 4): involved in, ISO

Further genes annotated to more specific terms (4):
Lct, Mgam, Si, Treh

GO term: oligosaccharide catabolic process
The chemical reactions and pathways resulting in the breakdown of oligosaccharides, molecules with between two and (about) 20 monosaccharide residues connected by glycosidic linkages.
Identifier: GO:0009313
Synonyms: oligosaccharide breakdown; oligosaccharide catabolism; oligosaccharide degradation
Parent terms: is a oligosaccharide metabolic process; is a carbohydrate catabolic process
Child terms with annotated genes: disaccharide catabolic process (4)
